GO term: blood vessel development
Species: Mus musculus
Database: Gene Ontology annotations
Description: The process whose specific outcome is the progression of a blood vessel over time, from its formation to the mature structure. The blood vessel is the vasculature carrying blood.
Identifier: GO:0001568
Parent terms: is a animal gross anatomical part developmental process; part of vasculature development
Child terms with annotated genes: blood vessel maturation (7); blood vessel morphogenesis (419); placenta blood vessel development (40); blood vessel endothelial cell differentiation (11); artery development (124); venous blood vessel development (20); coronary vasculature development (81); glomerulus vasculature development (22)
Aspect: biological process
Further genes annotated only to more specific terms: 455
Evidence codes: IBA biological aspect of ancestor; IDA direct assay; IEA electronic annotation; IEP expression pattern; IGI genetic interaction; IMP mutant phenotype; ISO sequence orthology; NAS non-traceable author statement

Genes annotated directly (82):
- Abcc9 (ATP-binding cassette, sub-family C member 9): acts upstream of or within, IMP PMID:30089727
- Agt (angiotensinogen): acts upstream of or within, IMP (occurs in metanephros) PMID:8675666; IMP (occurs in arteriole) PMID:8675666; IMP (occurs in artery) PMID:8675666; IMP (occurs in renal artery) PMID:9466969
- Agtr1a (angiotensin II receptor, type 1a): acts upstream of or within, IGI with Agtr1b (occurs in renal artery) PMID:9466969
- Agtr1b (angiotensin II receptor, type 1b): acts upstream of or within, IGI with Agtr1a (occurs in renal artery) PMID:9466969
- Ahr (aryl-hydrocarbon receptor): involved in, IMP PMID:10973493
- Aldh1a2 (aldehyde dehydrogenase family 1, subfamily A2): acts upstream of or within, IMP (occurs in yolk sac) PMID:14627725
- Antxr1 (anthrax toxin receptor 1): acts upstream of or within, IMP PMID:25572963
- Apoe (apolipoprotein E): acts upstream of or within, IGI with Ccdc3 (occurs in artery) PMID:36281455
- Arpin (actin-related protein 2/3 complex inhibitor): acts upstream of or within, IMP (occurs in lung) PMID:39298260
- Atp7a (ATPase, copper transporting, alpha polypeptide): acts upstream of or within, IMP (occurs in stapedial artery) PMID:10632785; IMP (occurs in abdominal aorta) PMID:10632785; IMP (occurs in cerebral artery) PMID:10632785; IMP (occurs in aorta) PMID:1115218; 1 more
- Bmp4 (bone morphogenetic protein 4): acts upstream of or within, IDA PMID:17881493
- Ccdc3 (coiled-coil domain containing 3): acts upstream of or within, IGI with Apoe (occurs in artery) PMID:36281455
- Ccm2 (cerebral cavernous malformation 2): acts upstream of or within, IMP PMID:19151727
- Cdx2 (caudal type homeobox 2): acts upstream of or within, IGI with Cdx4 (occurs in extraembryonic vascular system) PMID:16396910
- Cdx4 (caudal type homeobox 4): acts upstream of or within, IGI with Cdx2 (occurs in extraembryonic vascular system) PMID:16396910
- Ceacam1 (CEA cell adhesion molecule 1): involved in, IMP PMID:21081647
- Chd7 (chromodomain helicase DNA binding protein 7): acts upstream of or within, IMP PMID:16207732
- Chm (CHM Rab escort protein): acts upstream of or within, IMP (occurs in extraembryonic vascular system) PMID:15242790
- Cited2 (Cbp/p300-interacting transactivator, with Glu/Asp-rich carboxy-terminal domain, 2): acts upstream of or within, IMP (occurs in arch of aorta) PMID:15615595
- Col1a1 (collagen, type I, alpha 1): acts upstream of or within, IMP (occurs in aorta) PMID:14630726 | involved in, IEA; ISO
- Col1a2 (collagen, type I, alpha 2): involved in, IEA; ISO
- Col3a1 (collagen, type III, alpha 1): acts upstream of or within, IMP (occurs in aorta) PMID:9050868
- Col5a1 (collagen, type V, alpha 1): acts upstream of or within, IMP (occurs in aorta) PMID:16492673
- Crkl (Crk like proto-oncogene, adaptor protein): acts upstream of or within, IGI with Tbx1 (occurs in 4th arch artery) PMID:16399080; IGI with Tbx1 (occurs in arch of aorta) PMID:16399080; IGI with Tbx1 (occurs in subclavian artery) PMID:16399080
- Dhcr7 (7-dehydrocholesterol reductase): acts upstream of or within, IMP (occurs in arterial system) PMID:15005800; IMP (occurs in venous system) PMID:15005800; IMP (occurs in lung) PMID:15005800
- Dlx3 (distal-less homeobox 3): acts upstream of or within, IMP (occurs in extraembryonic vascular system) PMID:9874789
- Egfl7 (EGF-like domain 7): involved in, IEP PMID:15085134
- Epha2 (Eph receptor A2): acts upstream of or within, IMP PMID:11287184
- Esx1 (extraembryonic, spermatogenesis, homeobox 1): acts upstream of or within, IMP (occurs in extraembryonic component) PMID:9806555
- Fam222a (family with sequence similarity 222, member A): acts upstream of or within, IMP (occurs in retina) PMID:37942611; IMP (occurs in aorta) PMID:37942611
- Fbxw7as1 (F-box and WD-40 domain protein 7 antisense transcript 1): acts upstream of or within, IMP PMID:16293765
- Flvcr1 (feline leukemia virus subgroup C cellular receptor 1): acts upstream of or within, IMP PMID:23187127
- Foxc1 (forkhead box C1): acts upstream of or within, IGI with Foxc2 (occurs in heart) PMID:16678147
- Foxc2 (forkhead box C2): acts upstream of or within, IGI with Foxc1 (occurs in heart) PMID:16678147
- Foxf1 (forkhead box F1): involved in, IEA; ISO
- Foxo1 (forkhead box O1): acts upstream of or within, IMP PMID:14978268; IMP PMID:15184386
- Foxs1 (forkhead box S1): involved in, IMP PMID:18288644
- Fzd4 (frizzled class receptor 4): acts upstream of or within, IMP (occurs in cerebellum) PMID:19837032
- Gatad2a (GATA zinc finger domain containing 2A): acts upstream of or within, IMP PMID:17565372
- Gja4 (gap junction protein, alpha 4): acts upstream of or within, IMP PMID:12435353
- Gja5 (gap junction protein, alpha 5): acts upstream of or within, IMP PMID:12435353
- Hey1 (hairy/enhancer-of-split related with YRPW motif 1): acts upstream of or within, IGI with Hey2 (occurs in embryo) PMID:15680351; IGI with Hey2 (occurs in blood vessel) PMID:15680351
- Hey2 (hairy/enhancer-of-split related with YRPW motif 2): acts upstream of or within, IGI with Hey1 (occurs in embryo) PMID:15680351; IGI with Hey1 (occurs in blood vessel) PMID:15680351
- Hif1a (hypoxia inducible factor 1, alpha subunit): acts upstream of or within, IMP (occurs in cardiovascular system) PMID:9436976
- Itgav (integrin alpha V): acts upstream of or within, IMP PMID:12370313
- Jmjd6 (jumonji domain containing 6): acts upstream of or within, IMP (occurs in pulmonary artery) PMID:15615595
- Kcnj8 (potassium inwardly-rectifying channel, subfamily J, member 8): acts upstream of or within, IMP PMID:30089727
- Lama4 (laminin, alpha 4): acts upstream of or within, IMP (occurs in capillary) PMID:11809810
- Large1 (LARGE xylosyl- and glucuronyltransferase 1): acts upstream of or within, IMP PMID:16111892
- Lox (lysyl oxidase): acts upstream of or within, IMP (occurs in dorsal aorta) PMID:12417550; IMP (occurs in aorta) PMID:12417550
- Map3k3 (mitogen-activated protein kinase kinase kinase 3): acts upstream of or within, IMP (occurs in yolk sac) PMID:10700190; IMP (occurs in future brain) PMID:10700190; IMP (occurs in heart) PMID:10700190
- Mdm2 (MDM2 proto-oncogene): acts upstream of or within, IMP PMID:22821713
- Mef2c (myocyte enhancer factor 2C): acts upstream of or within, IMP (occurs in radius) PMID:17336904; IMP (occurs in blood vessel) PMID:17336904; IMP (occurs in yolk sac) PMID:9778514; IMP (occurs in dorsal aorta) PMID:9778514
- Mib1 (MIB E3 ubiquitin protein ligase 1): acts upstream of or within, IMP (occurs in arterial system) PMID:16000382; IMP (occurs in extraembryonic vascular system) PMID:16000382
- Mmp2 (matrix metallopeptidase 2): involved in, IEA
- Npr2 (natriuretic peptide receptor 2): involved in, IMP PMID:32901096
- Pax6 (paired box 6): involved in, IEA; ISO
- Pdgfb (platelet derived growth factor subunit B): involved in, IEP PMID:10375497
- Pdgfrb (platelet derived growth factor receptor, beta polypeptide): involved in, IEP PMID:10375497
- Pecam1 (platelet/endothelial cell adhesion molecule 1): involved in, IEA
- Pkd1 (polycystin 1, transient receptor potential channel interacting): acts upstream of or within, IMP (occurs in cardiovascular system) PMID:10677526
- Plpp3 (phospholipid phosphatase 3): acts upstream of or within, IMP (occurs in extraembryonic vascular system) PMID:12925589
- Prop1 (paired like homeodomain factor 1): acts upstream of or within, IMP (occurs in future neurohypophysis) PMID:16556738
- Psen1 (presenilin 1): acts upstream of or within, IMP (occurs in pulmonary artery) PMID:15254914; IMP PMID:16079160; IMP (occurs in cardiovascular system) PMID:9153393; IMP (occurs in brain) PMID:9153393
- Ptk2 (PTK2 protein tyrosine kinase 2): acts upstream of or within, IMP PMID:12595342; IMP PMID:15967814
- Rapgef1 (Rap guanine nucleotide exchange factor (GEF) 1): acts upstream of or within, IMP PMID:12466202
- Rapgef2 (Rap guanine nucleotide exchange factor (GEF) 2): involved in, IMP PMID:17826737
- Shb (src homology 2 domain-containing transforming protein B): acts upstream of or within, IMP PMID:19223532
- Smarca4 (SWI/SNF related, matrix associated, actin dependent regulator of chromatin, subfamily a, member 4): acts upstream of or within, IMP PMID:23319608
- Sox18 (SRY (sex determining region Y)-box 18): acts upstream of or within, IMP PMID:10742113; IMP PMID:19429912
- Sphk1 (sphingosine kinase 1): acts upstream of or within, IGI with Sphk2 (occurs in cardiovascular system) PMID:16314531
- Sphk2 (sphingosine kinase 2): acts upstream of or within, IGI with Sphk1 (occurs in cardiovascular system) PMID:16314531
- Stra6 (stimulated by retinoic acid gene 6): involved in, ISO
- Tbx1 (T-box 1): acts upstream of or within, IMP (occurs in 4th arch artery) PMID:11242049; IMP (occurs in 4th arch artery) PMID:16284121; IGI with Crkl (occurs in 4th arch artery) PMID:16399080; IGI with Crkl (occurs in arch of aorta) PMID:16399080; 1 more
- Tbx3 (T-box 3): acts upstream of or within, IMP PMID:12668638
- Tcf7l2 (transcription factor 7 like 2, T cell specific, HMG box): involved in, ISO
- Tgfb2 (transforming growth factor, beta 2): acts upstream of or within, IMP (occurs in arch of aorta) PMID:15528466; IMP (occurs in subclavian artery) PMID:15528466
- Tgfbr3 (transforming growth factor, beta receptor III): acts upstream of or within, IMP PMID:17704211
- Tie1 (tyrosine kinase with immunoglobulin-like and EGF-like domains 1): acts upstream of or within, IMP (results in development of cardiovascular system) PMID:23918385
- Tnfsf4 (tumor necrosis factor (ligand) superfamily, member 4): involved in, NAS PMID:20584752
- Trex1 (three prime repair exonuclease 1): acts upstream of or within, IMP PMID:25848017
- Vegfa (vascular endothelial growth factor A): acts upstream of or within, IMP (occurs in cardiovascular system) PMID:15927453; IMP (occurs in left lung epithelium) PMID:15927453; IMP (occurs in right lung epithelium) PMID:15927453; IMP (occurs in choroidal vasculature) PMID:16251428

Genes annotated directly: involved in, IBA (4):
Aplnr Bmper Bmpr2 Pten
